Organism: Homo sapiens
Source: Enrichr library GO Molecular Function 2026
Set type: genes annotated to a Gene Ontology molecular function
Resource: http://www.geneontology.org/

Genes (42):
ACER1 ACER2 ACER3 ACR ACY1 ACY3 AGA AMDHD2 ASAH1 ASAH2 ASPA ASRGL1 BTD DARS1 FAAH FAAH2 FHIT GLS GLS2 HDAC11 HDAC2 HDAC3 HDAC6 HINT1 HINT2
HINT3 KLK3 NAAA NADSYN1 NDST1 NDST2 NGLY1 NIT1 NIT2 PDF PIGL PM20D1 PM20D2 SIRT2 UPB1 VNN1 VNN2

Gene list: Hydrolase Activity, Acting on Carbon-Nitrogen (But Not Peptide) Bonds, in Linear Amides (GO:0016811)
